# KCNMB2

Organism: Homo sapiens
Source: Harmonizome dataset Pathway Commons Protein-Protein Interactions
Set type: interacting protein
Association: protein-protein associations from low-throughput or high-throughput protein-protein interaction data
Measurement: association by data aggregation

potassium channel subfamily M regulatory beta subunit 2. MaxiK channels are large conductance, voltage and calcium-sensitive potassium channels which are fundamental to the control of smooth muscle tone and neuronal excitability. MaxiK channels can be formed by 2 subunits: the pore-forming alpha subunit and the modulatory beta subunit. The protein encoded by this gene is an auxiliary beta subunit which decreases the activation time of MaxiK alpha subunit currents. Alternative splicing results in multiple transcript variants of this gene. Additional variants are discussed in the literature, but their full length nature has not been described. [provided by RefSeq, Jul 2013] (NCBI Entrez Gene Database, 10242)

Genes (4):
- APP (amyloid beta precursor protein)
- KCNMA1 (potassium calcium-activated channel subfamily M alpha 1)
- PRKG1 (protein kinase cGMP-dependent 1)
- PRKG2 (protein kinase cGMP-dependent 2)

Link: http://www.ncbi.nlm.nih.gov/gene/10242
